NFATC3 (Homo sapiens): relations recorded in curated interaction databases

NFATC3 interacts with APEX1 (BioGRID) [PMID 28986522]; BICD1 (BioGRID) [PMID 28718761]; BICD2 (BioGRID) [PMID 28718761]; CDK6 (IntAct/BioGRID) [PMID 22094256]; CEP128 (IntAct/BioGRID) [PMID 26638075]; CIC (BioGRID) [PMID 29844126]; CSNK1A1 (BioGRID/HPRD) [PMID 9630228, 26186194, 33961781]; CUL3 (BioGRID) [PMID 35563538]; EGLN3 (IntAct/BioGRID) [PMID 26972000]; ENO1 (BioGRID) [PMID 22658674]; ESR2 (BioGRID) [PMID 29509190]; FLOT1 (IntAct/BioGRID) [PMID 35140242]; FLOT2 (IntAct/BioGRID) [PMID 35140242]; FOS (HPRD) [PMID 9121455]; HOOK2 (IntAct) [PMID 34882091]; JUN (IntAct) [PMID 25609649]; MAPK8 (BioGRID) [PMID 17875713]; MAPK9 (BioGRID/HPRD) [PMID 9374467, 17875713]; MOV10 (BioGRID) [PMID 22658674]; NCOA3 (BioGRID) [PMID 16051665]; NXF1 (BioGRID) [PMID 22658674]; PABPC3 (IntAct/BioGRID) [PMID 35140242]; PIP (BioGRID) [PMID 33961781]; PIP4P1 (IntAct/BioGRID) [PMID 35140242]; PPP3R2 (BioGRID) [PMID 33961781].
NFATC3 interacts with PSMA5 (BioGRID) [PMID 34831298]; RAF1 (IntAct) [PMID 24330068]; RBPJ (BioGRID) [PMID 36129980]; RP2 (BioGRID) [PMID 35831314]; RYBP (IntAct) [PMID 34316702]; SERGEF (BioGRID) [PMID 35831314]; SFN (IntAct/BioGRID) [PMID 36931259]; SHMT2 (BioGRID) [PMID 22658674]; SSBP1 (IntAct/BioGRID) [PMID 35140242]; STK40 (BioGRID) [PMID 28089446]; SUFU (IntAct/BioGRID) [PMID 26186194, 28514442, 33961781]; TRAPPC3 (IntAct/BioGRID) [PMID 35140242]; TRAPPC9 (IntAct/BioGRID) [PMID 35140242]; TTF1 (HPRD) [PMID 15173172]; VIRMA (BioGRID) [PMID 29507755]; XCL2 (IntAct) [PMID 33179750]; YWHAB (IntAct/BioGRID) [PMID 36931259]; YWHAG (IntAct/BioGRID) [PMID 36931259]; YWHAH (IntAct/BioGRID) [PMID 36931259]; YWHAQ (IntAct/BioGRID) [PMID 36931259]; YWHAZ (IntAct/BioGRID) [PMID 36931259]; ZMIZ1 (BioGRID) [PMID 26522984].